Phenotype: increased cell wall alpha-glucan level during cellular response to calcium starvation
Species: Schizosaccharomyces pombe
Database: PomBase single-locus phenotype annotations
Description: A cell phenotype observed in the vegetative growth phase of the life cycle in which the amount of alpha-D-glucan measured in the cell wall is greater than normal during a cellular response to calcium starvation.
Identifier: FYPO:0003134
Synonyms: increased cell wall alpha-D-glucan level during cellular response to calcium starvation; increased cell wall alpha-glucan level during cellular response to calcium starvation during vegetative growth
Parent terms: is a increased cell wall alpha-glucan level

Genes whose perturbation gives this phenotype (1):
- pmr1 (P-type calcium transport ATPase Pmr1): pmr1delta (deletion, Substance quantification) PMID:15470240; cps5-138 (partial_amino_acid_deletion, Not assayed or wild type, Substance quantification) PMID:15470240
